Organism: Homo sapiens
Source: DisGeNET, all sources
Class: Disease or Syndrome

Score 0.1 to 0.3 (4):
- EIF2B1 (eukaryotic translation initiation factor 2B subunit alpha)
- EIF2B4 (eukaryotic translation initiation factor 2B subunit delta)
- EIF2B2 (eukaryotic translation initiation factor 2B subunit beta)
- EIF2S2 (eukaryotic translation initiation factor 2 subunit beta)

Score below 0.1, mostly text-mined (10):
EIF2B5 EIF2B3 EIF2S1 EIF2S3 RASGRF1 SOS1 AZIN2 ACOT12 GADL1 EIF2AK4

Disease: Vanishing white matter disease
UMLS: C2960129
